# Waardenburg syndrome type 3

Organism: Caenorhabditis elegans
Source: Alliance of Genome Resources disease annotations
Evidence codes: IEA electronic annotation

A Waardenburg syndrome characterized by upper limb anomalies, congenital hearing loss, dystopia canthorum and pigmentation anomalies of eyes, hair, and skin that has material basis in heterozygous or homozygous mutation in the PAX3 gene on chromosome 2q36.

Associated genes (1):
- pax-3 (Paired box protein 3 homolog): implicated via orthology, IEA based on PAX3 (Hsa), Pax3 (Mmu)

Identifier: DOID:0110949
Synonyms: Klein Waardenburg syndrome; Waardenburg syndrome, type III; Waardenburg syndrome with upper limb anomalies; WS3
Parent terms: is a Waardenburg syndrome
